# 3-hydroxyisobutryl-CoA hydrolase deficiency

Organism: Xenopus tropicalis
Source: Alliance of Genome Resources disease annotations
Evidence codes: IEA electronic annotation

An amino acid metabolic disorder characterized by severely delayed psychomotor development, neurodegeneration, increased lactic acid, and brain lesions in the basal ganglia that has material basis in homozygous or compound heterozygous mutation in the HIBCH gene on chromosome 2q32.

Associated genes (1):
- hibch (3-hydroxyisobutyryl-CoA hydrolase): implicated via orthology, IEA based on HIBCH (Hsa)

Identifier: DOID:0060949
Synonyms: 3-hydroxyisobutyryl-CoA hydrolase deficiency; Beta-Hydroxyisobutyryl CoA Deacylase Deficiency; HIBCHD; HIBCH Deficiency; Methacrylic Acid Toxicity; Methacrylic Aciduria
Parent terms: is a autosomal recessive disease; is a Multiple Abnormalities; is a amino acid metabolic disorder
